# ventral root

Organism: Danio rerio
Source: ZFIN single-gene phenotypes, by affected structure or process
Aspect: zebrafish anatomy

The efferent motor portion of the spinal nerve root.

Genes whose perturbation gives this phenotype (3):
- plxna3 (plexin A3): (mislocalised) plxna3<p13umal/p13umal> ZDB-PUB-160811-6
- tardbpa (TAR DNA binding protein a): (neuromuscular junction structure) WT + MO1-tardbpa ZDB-PUB-170505-3; (synapse decreased amount) WT + MO1-tardbpa ZDB-PUB-170505-3
- tardbpb (TAR DNA binding protein b): (neuromuscular junction structure) tardbpb<fh301/fh301> ZDB-PUB-170505-3; (synapse decreased amount) tardbpb<fh301/fh301> ZDB-PUB-170505-3

Identifier: ZFA:0000705
Synonyms: ventral roots
Parent terms: is a anatomical entity; is a portion of tissue; part of spinal nerve root
